positive regulation of oligodendrocyte differentiation
Mus musculus, Gene Ontology annotations

Any process that activates or increases the frequency, rate or extent of oligodendrocyte differentiation.

Identifier: GO:0048714
Synonyms: up regulation of oligodendrocyte differentiation; up-regulation of oligodendrocyte differentiation; upregulation of oligodendrocyte differentiation
Parent terms: is a positive regulation of glial cell differentiation; is a regulation of oligodendrocyte differentiation
Regulates: positively regulates oligodendrocyte differentiation
Aspect: biological process
Evidence codes: IBA biological aspect of ancestor; IDA direct assay; IEA electronic annotation; IGI genetic interaction; IMP mutant phenotype; ISO sequence orthology; ISS sequence or structural similarity

Genes annotated directly (23):
- Dag1 (dystroglycan 1): involved in, ISO; IEA
- Cxcr4 (C-X-C motif chemokine receptor 4): involved in, IMP PMID:20534485
- Tenm4 (teneurin transmembrane protein 4): involved in, IMP PMID:22915103
- Mtor (mechanistic target of rapamycin kinase): acts upstream of or within, IMP (occurs in oligodendrocyte precursor cell; positively regulates oligodendrocyte differentiation) PMID:25411504 | involved in, ISO; IEA
- Ptprz1 (protein tyrosine phosphatase receptor type Z, polypeptide 1): involved in, ISS; ISO
- Olig2 (oligodendrocyte transcription factor 2): acts upstream of or within, IGI with Nkx2-2 (positively regulates oligodendrocyte differentiation) PMID:11566099
- Mir23a (microRNA 23a): acts upstream of or within, IDA PMID:24101522
- Nkx2-2 (NK2 homeobox 2): acts upstream of or within, IGI with Olig2 (positively regulates oligodendrocyte differentiation) PMID:11566099
- Zfp365 (zinc finger protein 365): involved in, IMP PMID:24481677; ISO; IEA
- Zfp488 (zinc finger protein 488): acts upstream of or within, IGI with Olig2 PMID:16908628 | involved in, IDA PMID:22355521
- Hdac2 (histone deacetylase 2): acts upstream of or within, IGI with Hdac1 (occurs in cerebral cortex; positively regulates oligodendrocyte differentiation) PMID:19503085; IGI with Hdac1 (occurs in spinal cord; positively regulates oligodendrocyte differentiation) PMID:19503085 | involved in, ISO; IEA
- Mir219a-2 (microRNA 219a-2): acts upstream of or within, IDA PMID:20223197
- Clcn2 (chloride channel, voltage-sensitive 2): involved in, ISO; IEA
- Il34 (interleukin 34): involved in, IDA PMID:27445335
- Mdk (midkine): involved in, ISS; IEA; ISO
- Gsx2 (GS homeobox 2): acts upstream of or within, IMP (occurs in corpus striatum) PMID:23042297
- Ptn (pleiotrophin): involved in, ISS; IEA; ISO
- Hdac1 (histone deacetylase 1): acts upstream of or within, IGI with Hdac2 (occurs in cerebral cortex; positively regulates oligodendrocyte differentiation) PMID:19503085; IGI with Hdac2 (occurs in spinal cord; positively regulates oligodendrocyte differentiation) PMID:19503085 | involved in, IEA
- Rheb (Ras homolog enriched in brain): acts upstream of or within, IMP (occurs in oligodendrocyte precursor cell; positively regulates oligodendrocyte differentiation) PMID:25411504
- Qki (quaking, KH domain containing RNA binding): involved in, IDA PMID:21253564; IDA PMID:28188285; IDA PMID:20956316; ISO; 1 more
- Tnfrsf1b (tumor necrosis factor receptor superfamily, member 1b): involved in, IMP (occurs in oligodendrocyte precursor cell; results in development of oligodendrocyte) PMID:27147664; IBA
- Shh (sonic hedgehog signaling molecule): acts upstream of or within, IDA (occurs in future spinal cord) PMID:11171336
- Mir219a-1 (microRNA 219a-1): acts upstream of or within, IDA PMID:20223197

Genes annotated directly: involved in, ISO (9):
Pparg, Tlr2, Aspa, Enpp2, Myrf, Prmt5, Trp73, Ptpra, Il33
